Organism: Mus musculus
Source: Gene Ontology annotations
Aspect: cellular component
Evidence codes: IBA biological aspect of ancestor; IEA electronic annotation; ISO sequence orthology; ISS sequence or structural similarity

Genes annotated directly (9):
- Cdk5rap2 (CDK5 regulatory subunit associated protein 2): colocalizes with, IEA; ISO
- Mzt1 (mitotic spindle organizing protein 1): part of, IEA; ISS; IBA; ISO
- Mzt2 (mitotic spindle organizing protein 2): part of, ISS; ISO
- Nedd1 (neural precursor cell expressed, developmentally down-regulated gene 1): part of, ISO PMID:18207742
- Nme7 (NME/NM23 family member 7): part of, ISS; IEA; ISO
- Tubg1 (tubulin, gamma 1): part of, IBA
- Tubg2 (tubulin, gamma 2): part of, IBA
- Tubgcp5 (tubulin, gamma complex component 5): part of, IEA; ISO
- Tubgcp6 (tubulin, gamma complex component 6): part of, IEA; ISO

GO term: gamma-tubulin ring complex
A complex of gamma tubulin and associated proteins thought to be formed by multimerization of gamma-tubulin small complexes. An example of this structure is found in Schizosaccharomyces pombe.
Identifier: GO:0000931
Synonyms: gamma-TuRC
Parent terms: is a gamma-tubulin complex
